Notch binding
Homo sapiens, miEAA, miRPathDB GO Molecular function mature

microRNAs (2):
hsa-miR-130b-3p, hsa-miR-6731-3p
